# mitotic cleavage furrow ingression

Organism: Drosophila melanogaster
Source: Gene Ontology annotations
Aspect: biological process
Evidence codes: IMP mutant phenotype

Advancement of the mitotic cleavage furrow from the outside of the cell inward towards the center of the cell. The cleavage furrow acts as a 'purse string' which draws tight to separate daughter cells during mitotic cytokinesis and partition the cytoplasm between the two daughter cells. The furrow ingresses until a cytoplasmic bridge is formed.

Genes annotated directly (3):
- AP-2alpha (Adaptor Protein complex 2, alpha subunit): involved in, IMP PMID:27535433
- Arf1 (ADP ribosylation factor 1): involved in, IMP PMID:27535433
- Asap (ArfGAP with SH3 domain, ankyrin repeat and PH domain): involved in, IMP PMID:27535433

Identifier: GO:1990386
Parent terms: is a cleavage furrow ingression; is a mitotic cytokinetic process
